GO term: TORC2 complex
Species: Drosophila melanogaster
Database: Gene Ontology annotations
Description: A protein complex that contains at least TOR (target of rapamycin) and Rictor (rapamycin-insensitive companion of TOR), or orthologs of, in complex with other signaling components. Mediates the phosphorylation and activation of PKB (also called AKT). In Saccharomyces, the complex contains Avo1p, Avo2p, Tsc11p, Lst8p, Bit61p, Slm1p, Slm2p, and Tor2p.
Identifier: GO:0031932
Synonyms: rapamycin and nutrient-insensitive TOR complex; TOR complex 2; TORC 2 complex; TORC2
Parent terms: is a TOR complex
Aspect: cellular component
Evidence codes: IBA biological aspect of ancestor; IDA direct assay; IEA electronic annotation; IGI genetic interaction; IMP mutant phenotype; ISS sequence or structural similarity; NAS non-traceable author statement

Genes annotated directly (4):
- mTor (mechanistic Target of rapamycin): part of, IDA PMID:22493059; NAS PMID:22493059; ISS; IBA; 1 more
- rictor (rapamycin-insensitive companion of Tor): part of, IMP PMID:22493059; NAS PMID:22493059; IEA; IBA
- Lst8 (Lst8): part of, IDA PMID:22493059; NAS PMID:22493059; IEA; IBA
- Sin1 (SAPK-interacting protein 1): part of, IGI with mTor, rictor, Lst8 PMID:17043309; NAS PMID:22493059; IEA; IBA
